Disease: neurodevelopmental disorder with speech impairment and dysmorphic facies
Species: Rattus norvegicus
Database: Alliance of Genome Resources disease annotations
Description: A autosomal dominant intellectual developmental disorder characterized by developmental delay associated with mild to moderately impaired intellectual development or learning difficulties, behavioral or psychiatric abnormalities, and delayed speech and language acquisition that has material basis in heterozygous mutation in the SETD1A gene on chromosome 16p11.
Identifier: DOID:0070417
Synonyms: NEDSID
Parent terms: is a autosomal dominant intellectual developmental disorder; is a Facies; is a speech disorder
Evidence codes: IEA electronic annotation

Associated genes (2):
- Setd1a (SET domain containing 1A, histone lysine methyltransferase): implicated via orthology, IEA based on SETD1A (Hsa), Set1 (Dme)
- Setd1b (SET domain containing 1B, histone lysine methyltransferase): implicated via orthology, IEA based on Set1 (Dme)
